DENND2C (Homo sapiens): relations recorded in MSigDB transcription factor motif sets

DENND2C has its expression controlled by EGR1; EGR2; EGR3; FOXC1; FOXO4; MEF2A; MEIS1; SOX5; SOX9; SP1; STAT5A.